Organism: Caenorhabditis elegans
Source: Alliance of Genome Resources curated wild-type expression

Genes expressed here (4):
- pha-4 (Defective pharyngeal development protein 4): (Nematoda Life Stage, in situ reporter) PMID:18587405
- hlh-2 (Helix-loop-helix protein hlh-2): (Nematoda Life Stage, immunohistochemistry) PMID:9187144
- elt-6 (Transcription factor elt-6): (Nematoda Life Stage, in situ reporter) PMID:11532911
- egl-18 (Putative transcription factor egl-18): (Nematoda Life Stage, in situ reporter) PMID:11532911

Structure: MSpappp
embryonic cell
Identifier: WBbt:0006260
Parent terms: is a embryonic cell
